GO Biological Process Annotations 2015
Organism: Homo sapiens
Source: Harmonizome

## response to interleukin-3
Any process that results in a change in state or activity of a cell or an organism (in terms of movement, secretion, enzyme production, gene expression, etc.) as a result of an interleukin-3 stimulus. (Gene Ontology, GO_0036015)
Genes: CSF2RB, GSK3A, GSK3B, IL3RA, MT2A

## dorsal aorta morphogenesis
The process in which the anatomical structures of the dorsal aorta are generated and organized. The dorsal aorta is a blood vessel in a single-pass circulatory system that carries oxygenated blood from the gills to the rest of the body. In a single-pass circulatory system blood passes once through the heart to supply the body once. (Gene Ontology, GO_0035912)
Genes: DLL4, HEY1, HEY2, RBPJ, SRF

## comma-shaped body morphogenesis
The process in which the comma-shaped body is generated and organized. The comma-shaped body is the precursor structure to the S-shaped body that contributes to the morphogenesis of the nephron. (Gene Ontology, GO_0072049)
Genes: HES1, HES5, LHX1, PAX8, PDGFRB

## l-serine catabolic process
The chemical reactions and pathways resulting in the breakdown of L-serine, the L-enantiomer of serine, i.e. (2S)-2-amino-3-hydroxypropanoic acid. (Gene Ontology, GO_0006565)
Genes: SDS, SDSL, SHMT1

## necroptotic signaling pathway
A series of molecular signals which triggers the necroptotic death of a cell. The pathway starts with reception of a signal, is characterized by activation of receptor-interacting serine/threonine-protein kinase 1 and/or 3 (RIPK1/3, also called RIP1/3), and ends when the execution phase of necroptosis is triggered. (Gene Ontology, GO_0097527)
Genes: FADD, FAS, FASLG, RIPK1, TLR3, TNF

## atrioventricular node cell fate commitment
The commitment of cells to atrioventricular (AV) node cell fates and their capacity to differentiate into AV node cells. (Gene Ontology, GO_0060929)
Genes: NKX2-5

## forebrain generation of neurons
The process in which nerve cells are generated in the forebrain. This includes the production of neuroblasts from and their differentiation into neurons. (Gene Ontology, GO_0021872)
Genes: NR2E1

## regulation of cardiac muscle adaptation
Any process that modulates the rate, extent or frequency of the process in which cardiac muscle adapts, with consequent modifications to structural and/or functional phenotypes, in response to a stimulus. Stimuli include contractile activity, loading conditions, substrate supply, and environmental factors. (Gene Ontology, GO_0010612)
Genes: ATP2B4, BMP10, OGA, PPP3CA, TRPC3

## metanephric dct cell differentiation
The process in which relatively unspecialized cells acquire specialized structural and/or functional features that characterize the distal convoluted tubule cells of the metanephros as it progresses from its formation to the mature state. (Gene Ontology, GO_0072240)
Genes: POU3F3

## dct cell differentiation
The process in which relatively unspecialized cells acquire specialized structural and/or functional features that characterize the distal convoluted tubule cells of the kidney as it progresses from its formation to the mature state. (Gene Ontology, GO_0072069)
Genes: POU3F3

## inositol phosphorylation
The process of introducing one or more phosphate groups into inositol. Inositol is the cyclic alcohol 1,2,3,4,5,6-cyclohexanehexol, which is widely distributed in nature and acts as a growth factor in animals and microorganisms. (Gene Ontology, GO_0052746)
Genes: IPPK

## positive regulation of phospholipid catabolic process
Any process that increases the rate, frequency, or extent of phospholipid catabolism, the chemical reactions and pathways resulting in the breakdown of phospholipids, any lipid containing phosphoric acid as a mono- or diester. (Gene Ontology, GO_0060697)
Genes: APOC2, PRKCD

## female meiosis ii
The cell cycle process in which the second meiotic division occurs in the female germline. (Gene Ontology, GO_0007147)
Genes: DAZL

## regulation of glucagon secretion
Any process that modulates the frequency, rate or extent of the regulated release of glucagon. (Gene Ontology, GO_0070092)
Genes: CARTPT, CRH, GIP, LEP, PASK, PAX6

## cmp biosynthetic process
The chemical reactions and pathways resulting in the formation of CMP, cytidine monophosphate. (Gene Ontology, GO_0009224)
Genes: UCK2

## negative regulation of sterol import
Any process that stops, prevents or reduces the frequency, rate or extent of sterol import. (Gene Ontology, GO_2000910)
Genes: APOA2, APOC3

## peptide antigen stabilization
Any process involved in maintaining the structure and integrity of a peptide antigen and preventing it from being degraded. (Gene Ontology, GO_0050823)
Genes: TAPBP

## regulation of interleukin-1 alpha secretion
Any process that modulates the frequency, rate or extent of the regulated release of interleukin-1 alpha from a cell. (Gene Ontology, GO_0050705)
Genes: CASP1, P2RX7, PANX1

## distal tubule morphogenesis
The process in which the anatomical structures of a distal tubule are generated and organized. The distal tubule is a nephron tubule that begins at the macula densa and extends to the connecting tubule. (Gene Ontology, GO_0072156)
Genes: KLHL3, PKD1, WNK4

## specification of mesonephric tubule identity
The process in which the tubules of the mesonephros acquire their identity. (Gene Ontology, GO_0072167)
Genes: OSR1

## positive regulation of nucleotide catabolic process
Any process that activates or increases the frequency, rate or extent of the chemical reactions and pathways resulting in the breakdown of nucleotides. (Gene Ontology, GO_0030813)
Genes: RACK1, RAPGEF3

## phosphatidylserine catabolic process
The chemical reactions and pathways resulting in the breakdown of phosphatidylserines, any of a class of glycerophospholipids in which the phosphatidyl group is esterified to the hydroxyl group of L-serine. (Gene Ontology, GO_0006660)
Genes: ABHD12

## regulation of protein folding
Any process that modulates the frequency, rate or extent of protein folding. (Gene Ontology, GO_1903332)
Genes: BAG5, HSPA5, PDCD5, PDCL, ST13

## isoprenoid transport
The directed movement of isoprenoids into, out of or within a cell, or between cells, by means of some agent such as a transporter or pore. Isoprenoids comprise a group of compounds containing or derived from linked isoprene (3-methyl-2-butenylene) residues. (Gene Ontology, GO_0046864)
Genes: RBP4, STRA6

## aerobic electron transport chain
A process in which a series of electron carriers operate together to transfer electrons from donors such as NADH and FADH2 to oxygen to generate a transmembrane electrochemical gradient. (Gene Ontology, GO_0019646)
Genes: MT-CO3

## isopeptide cross-linking
The formation of a covalent cross-link between or within peptide chains, where either the amino group or the carboxyl group, or both, are not attached to the alpha carbon. (Gene Ontology, GO_0018262)
Genes: IVL, TGM2

## centriole-centriole cohesion
The process in which the two centrioles within a centrosome remain tightly paired. (Gene Ontology, GO_0010457)
Genes: CEP135, CEP250, CEP68, CNTLN, CROCC, SGO1

## cellular pigmentation
The deposition or aggregation of coloring matter in a cell. (Gene Ontology, GO_0033059)
Genes: CD63, POMC, SHROOM2, SHROOM3

## cardiogenic plate morphogenesis
The process in which the anatomical structures of the cardiogenic plate are generated and organized. The cardiogenic plate is the first recognizable structure derived from the heart field. (Gene Ontology, GO_0003142)
Genes: SOX17

## regulation of ubiquitin-specific protease activity
Any process that modulates the frequency, rate or extent of regulation of ubiquitin-specific protease activity (deubiquitinase) activity. (Gene Ontology, GO_2000152)
Genes: PARK7, VCP

